Set: Ectopia Lentis
Species: Homo sapiens
Database: Enrichr library DisGeNET
Set type: genes associated with a disease
Resource: https://www.disgenet.org

Genes (26):
AASS, ADAMTS10, ADAMTS17, ADAMTS18, ADAMTSL4, ASPH, B3GALT6, C12orf57, CBS, COL11A1, COL1A1, COL5A1, COL5A2, CPAMD8, EGF, FBN1, FBN2, LTBP2, MOCS1, MOCS2, P3H2, PORCN, SUOX, TAP1, TAP2,
TAPBP
